# Coarse facial features

Organism: Homo sapiens
Source: Human Phenotype Ontology gene annotations

Absence of fine and sharp appearance of brows, nose, lips, mouth, and chin, usually because of rounded and heavy features or thickened skin with or without thickening of subcutaneous and bony tissues.

Genes with this phenotype in their diseases (253):
- AARS1: Trichothiodystrophy (ORPHA:33364, occasional)
- ABCA5: Gingival fibromatosis-hypertrichosis syndrome (ORPHA:2026, frequent)
- ABCC9: Cantú syndrome (ORPHA:1517, very frequent); hypertrichotic osteochondrodysplasia Cantu type (OMIM:239850)
- ACBD6: neurodevelopmental disorder with progressive movement abnormalities (OMIM:620785, 22/37)
- ACER3: alkaline ceramidase 3 deficiency (OMIM:617762, 2/2)
- ACTB: Baraitser-Winter cerebrofrontofacial syndrome (ORPHA:2995, very frequent)
- ACTG1: Baraitser-Winter cerebrofrontofacial syndrome (ORPHA:2995, very frequent)
- ADNP (activity dependent neuroprotector homeobox): ADNP-related multiple congenital anomalies - intellectual disability - autism spectrum disorder (OMIM:615873, 11/65)
- AFF4 (ALF transcription elongation factor 4): cognitive impairment - coarse facies - heart defects - obesity - pulmonary involvement - short stature - skeletal dysplasia syndrome (OMIM:616368, 3/3)
- AGA: Aspartylglucosaminuria (ORPHA:93, frequent); aspartylglucosaminuria (OMIM:208400)
- AHDC1: AHDC1-related intellectual disability - obstructive sleep apnea - mild dysmorphism syndrome (OMIM:615829, 2/15)
- AIFM1: spondyloepimetaphyseal dysplasia, Bieganski type (OMIM:300232)
- AIMP1: leukodystrophy, hypomyelinating, 3 (OMIM:260600, 7/7)
- AIP: Acromegaly (ORPHA:963, very frequent); growth hormone secreting pituitary adenoma 1 (OMIM:102200); Pituitary gigantism (ORPHA:99725, very frequent)
- ALDH3A2: Sjögren-Larsson syndrome (ORPHA:816, very rare)
- ALG13: developmental and epileptic encephalopathy, 36 (OMIM:300884, 1/1)
- ALG14: (OMIM:619031, 2/2)
- ANTXR2: Infantile systemic hyalinosis (ORPHA:2176, very frequent); hyaline fibromatosis syndrome (OMIM:228600, 4/5)
- AP1S2: Fried syndrome (ORPHA:85335, frequent); syndromic X-linked intellectual disability 5 (OMIM:304340)
- AP3B1: Hermansky-Pudlak syndrome 2 (OMIM:608233, 2/2)
- AP4B1: hereditary spastic paraplegia 47 (OMIM:614066); Severe intellectual disability and progressive spastic paraplegia (ORPHA:280763, frequent)
- AP4E1: hereditary spastic paraplegia 51 (OMIM:613744); Severe intellectual disability and progressive spastic paraplegia (ORPHA:280763, frequent)
- AP4M1: hereditary spastic paraplegia 50 (OMIM:612936); Severe intellectual disability and progressive spastic paraplegia (ORPHA:280763, frequent)
- AP4S1: hereditary spastic paraplegia 52 (OMIM:614067); Severe intellectual disability and progressive spastic paraplegia (ORPHA:280763, frequent)
- APC2: Sotos syndrome (ORPHA:821, very frequent)
- ARID1A: intellectual disability, autosomal dominant 14 (OMIM:614607, 4/4); Coffin-Siris syndrome (ORPHA:1465, very frequent)
- ARID1B: Coffin-Siris syndrome 1 (OMIM:135900); Coffin-Siris syndrome (ORPHA:1465, very frequent)
- ARID2 (AT-rich interaction domain 2): Coffin-Siris syndrome 6 (OMIM:617808, 3/3); Coffin-Siris syndrome (ORPHA:1465, very frequent)
- ARSB: mucopolysaccharidosis type 6 (OMIM:253200, 28/28)
- ARSK: mucopolysaccharidosis, type 10 (OMIM:619698, 4/4)
- ARX: corpus callosum agenesis-abnormal genitalia syndrome (OMIM:300004); Corpus callosum agenesis-abnormal genitalia syndrome (ORPHA:2508, frequent)
- ATP6V1B2 (ATPase H+ transporting V1 subunit B2): Zimmermann-Laband syndrome 2 (OMIM:616455, 1/2); DOORS syndrome (ORPHA:79500, frequent)
- ATRX: intellectual disability-hypotonic facies syndrome, X-linked, 1 (OMIM:309580)
- BAP1: Kury-Isidor syndrome (OMIM:619762, 1/11)
- BAZ1B: Williams syndrome (ORPHA:904, very frequent)
- BCORL1: Shukla-Vernon syndrome (OMIM:301029, 2/2)
- BORCS8: neurodegeneration, infantile-onset, with optic atrophy and brain abnormalities (OMIM:620987, 1/4)
- BRAF (B-Raf proto-oncogene, serine/threonine kinase): cardiofaciocutaneous syndrome 1 (OMIM:115150, 1/1); Cardiofaciocutaneous syndrome (ORPHA:1340, very frequent)
- BRCA1: Fanconi anemia, complementation group S (OMIM:617883, 1/1)
- BSCL2: Progressive encephalopathy-severe neurodegeneration-lipodystrophy syndrome (ORPHA:363400, frequent)
- BUD23: Williams syndrome (ORPHA:904, very frequent)
- CARS1: Trichothiodystrophy (ORPHA:33364, occasional)
- CCDC47: trichohepatoneurodevelopmental syndrome (OMIM:618268, 4/4)
- CDKN1C: Beckwith-Wiedemann syndrome (OMIM:130650)
- CEP120: short-rib thoracic dysplasia 13 with or without polydactyly (OMIM:616300)
- CHD4: Sifrim-Hitz-Weiss syndrome (OMIM:617159)
- CLCN4: intellectual disability, X-linked 49 (OMIM:300114)
- CLIC2: X-linked intellectual disability-cardiomegaly-congestive heart failure syndrome (ORPHA:324410, occasional)
- CLIP2: Williams syndrome (ORPHA:904, very frequent)
- CNTNAP2: cortical dysplasia-focal epilepsy syndrome (OMIM:610042, 1/50)
- COL2A1: Torrance type platyspondylic dysplasia (OMIM:151210); Spondyloepiphyseal dysplasia congenita (ORPHA:94068, frequent); Spondyloepimetaphyseal dysplasia congenita, Strudwick type (ORPHA:93346, frequent)
- COQ4: neonatal encephalomyopathy-cardiomyopathy-respiratory distress syndrome (OMIM:616276, 1/1)
- CRELD1: Jeffries-Lakhani neurodevelopmental syndrome (OMIM:620771, 1/18)
- CTCF: CTCF-related neurodevelopmental disorder (OMIM:615502, 2/46)
- CTSA: galactosialidosis (OMIM:256540); Galactosialidosis (ORPHA:351, very frequent)
- CUL4B (cullin 4B): intellectual developmental disorder, X-linked, syndromic, Cabezas type (OMIM:300354)
- DAND5 (DAN domain BMP antagonist family member 5): visceral heterotaxy 13 (OMIM:621079, 1/1)
- DBR1 (debranching RNA lariats 1): Trichothiodystrophy (ORPHA:33364, occasional)
- DENND5A: developmental and epileptic encephalopathy, 49 (OMIM:617281, 3/3)
- DLG5 (discs large MAGUK scaffold protein 5): Yuksel-Vogel-Bauer syndrome (OMIM:620703, 1/1)
- DMRT2: spondylocostal dysostosis 7 (OMIM:621523, 1/1)
- DNAJC30 (DnaJ heat shock protein family (Hsp40) member C30): Williams syndrome (ORPHA:904, very frequent)
- DNMT3A: Tatton-Brown-Rahman syndrome (ORPHA:404443, occasional)
- DPF2: Coffin-Siris syndrome (ORPHA:1465, very frequent); Coffin-Siris syndrome 7 (OMIM:618027, 2/8)
- DPYS: Dihydropyrimidinuria (ORPHA:38874, occasional)
- DYM: Dyggve-Melchior-Clausen disease (ORPHA:239, frequent); Dyggve-Melchior-Clausen disease (OMIM:223800, 2/2)
- EHMT1: Kleefstra syndrome 1 (OMIM:610253, frequent)
- EIF4H: Williams syndrome (ORPHA:904, very frequent)
- ELFN1: Dursun-Ozgul neurodevelopmental syndrome (OMIM:621344, 2/2)
- ELN: Williams syndrome (ORPHA:904, very frequent)
- ERCC2: Trichothiodystrophy (ORPHA:33364, occasional)
- ERCC3: Trichothiodystrophy (ORPHA:33364, occasional)
- EXT2: seizures-scoliosis-macrocephaly syndrome (OMIM:616682)
- EXTL3: Skeletal dysplasia-T-cell immunodeficiency-developmental delay syndrome (ORPHA:508533, occasional); immunoskeletal dysplasia with neurodevelopmental abnormalities (OMIM:617425, 6/7)
- FAR1: fatty acyl-CoA reductase 1 deficiency (OMIM:616154, 1/3)
- FBXO11: intellectual developmental disorder with dysmorphic facies and behavioral abnormalities (OMIM:618089, 1/20)
- FBXO31: intellectual developmental disorder, autosomal recessive 45 (OMIM:615979, 5/5)
- FKBP6: Williams syndrome (ORPHA:904, very frequent)
- FLNA: Frontometaphyseal dysplasia (ORPHA:1826, frequent); frontometaphyseal dysplasia 1 (OMIM:305620)
- FMR1: fragile X syndrome (OMIM:300624)
- FOXE1: Athyreosis (ORPHA:95713, very frequent)
- FTO (FTO alpha-ketoglutarate dependent dioxygenase): lethal polymalformative syndrome, Boissel type (OMIM:612938, 7/7)
- FUCA1: Fucosidosis (ORPHA:349, very frequent)
- GALNS: mucopolysaccharidosis type 4A (OMIM:253000)
- GeneID:105259599: Beckwith-Wiedemann syndrome (OMIM:130650)
- GJA1: craniometaphyseal dysplasia, autosomal recessive (OMIM:218400)
- GLA: Fabry disease (ORPHA:324, frequent)
- GLB1 (galactosidase beta 1): GM1 gangliosidosis type 2 (OMIM:230600, 1/1); mucopolysaccharidosis type 4B (OMIM:253010, 6/9); GM1 gangliosidosis type 1 (OMIM:230500, 4/4)
- GNE: sialuria (OMIM:269921, 2/3); Sialuria (ORPHA:3166, very frequent)
- GNPTAB: mucolipidosis type II (OMIM:252500, 5/12); mucolipidosis type III, alpha/beta (OMIM:252600, 1/2); Mucolipidosis type III alpha/beta (ORPHA:423461, frequent); 1 more
- GNS (glucosamine (N-acetyl)-6-sulfatase): mucopolysaccharidosis type 3D (OMIM:252940, 3/4)
- GPC3: Simpson-Golabi-Behmel syndrome (ORPHA:373, very frequent); Simpson-Golabi-Behmel syndrome type 1 (OMIM:312870, 6/7)
- GPC4: Simpson-Golabi-Behmel syndrome (ORPHA:373, very frequent)
- GPR101: Acromegaly (ORPHA:963, very frequent); Chromosome Xq26.3 Duplication Syndrome (OMIM:300942, 6/13)
- GTF2E2: Trichothiodystrophy (ORPHA:33364, occasional)
- GTF2H5: Trichothiodystrophy (ORPHA:33364, occasional)
- GTF2I: Williams syndrome (ORPHA:904, very frequent)
- GTF2IRD1: Williams syndrome (ORPHA:904, very frequent)
- GTF2IRD2: Williams syndrome (ORPHA:904, very frequent)
- GTPBP1: neurodevelopmental disorder with characteristic facial and ectodermal features and tetraparesis 1 (OMIM:620888, 2/3)
- GTPBP2: Jaberi-Elahi syndrome (OMIM:617988, 13/15)
- GUSB: Mucopolysaccharidosis type 7 (ORPHA:584, very frequent); mucopolysaccharidosis type 7 (OMIM:253220, 27/31)
- H4C5: Tessadori-Van Haaften neurodevelopmental syndrome 3 (OMIM:619950, 1/17)
- HDAC4: 2q37 microdeletion syndrome (OMIM:600430)
- HEXB: Sandhoff disease, infantile form (ORPHA:309155, occasional); Sandhoff disease (OMIM:268800)
- HGSNAT: mucopolysaccharidosis type 3C (OMIM:252930, 10/11)
- HMBS (hydroxymethylbilane synthase): ENCEPHALOPATHY, PORPHYRIA-RELATED (OMIM:620704, 1/3)
- HNRNPK: Neurodevelopmental disorder-craniofacial dysmorphism-cardiac defect-skeletal anomalies syndrome due to a point mutation (ORPHA:453504, occasional); Neurodevelopmental disorder-craniofacial dysmorphism-cardiac defect-skeletal anomalies syndrome due to 9q21.3 microdeletion (ORPHA:352665, occasional)
- HPGD: Pachydermoperiostosis (ORPHA:2796, frequent); hypertrophic osteoarthropathy, primary, autosomal recessive, 1 (OMIM:259100)
- HRAS: Costello syndrome (OMIM:218040); Costello syndrome (ORPHA:3071, occasional)
- HS2ST1: neurofacioskeletal syndrome with or without renal agenesis (OMIM:619194, 3/4)
- IDS: mucopolysaccharidosis type 2 (OMIM:309900, 137/142)
- IDUA: Hurler syndrome (OMIM:607014, 1/1); Scheie syndrome (ORPHA:93474, frequent); Hurler syndrome (ORPHA:93473, very frequent); 1 more
- IGF2: Beckwith-Wiedemann syndrome (OMIM:130650)
- INPP4A: neurodevelopmental disorder with growth impairment, quadriparesis, and poor or absent speech (OMIM:621354, 3/3)
- INSR: Donohue syndrome (OMIM:246200, 3/3); Rabson-Mendenhall syndrome (OMIM:262190); Rabson-Mendenhall syndrome (ORPHA:769, occasional)
- INTS11: neurodevelopmental disorder with motor and language delay, ocular defects, and brain abnormalities (OMIM:620428, 4/4)
- JKAMP: neurodevelopmental disorder with seizures and impaired intellectual and language development (OMIM:621533, 1/1)
- KAT6B: genitopatellar syndrome (OMIM:606170); Genitopatellar syndrome (ORPHA:85201, very frequent)
- KCNH1: Zimmermann-Laband syndrome 1 (OMIM:135500, 2/6); Temple-Baraitser syndrome (ORPHA:420561, frequent)
- KCNJ8: Cantú syndrome (ORPHA:1517, very frequent)
- KCNN3: Zimmermann-Laband syndrome 3 (OMIM:618658, 2/3)
- KCNQ1: Beckwith-Wiedemann syndrome (OMIM:130650)
- KCNQ1OT1: Beckwith-Wiedemann syndrome (OMIM:130650)
- KDM6B: neurodevelopmental disorder with coarse facies and mild distal skeletal abnormalities (OMIM:618505, 7/13)
- KIF15: 21q22.11q22.12 microdeletion syndrome (ORPHA:261323, frequent)
- KLHL15: intellectual developmental disorder, X-linked 103 (OMIM:300982, 1/1)
- KRAS: cardiofaciocutaneous syndrome 1 (OMIM:115150, 1/1); cardiofaciocutaneous syndrome 2 (OMIM:615278); Cardiofaciocutaneous syndrome (ORPHA:1340, very frequent)
- L1CAM: Hydrocephalus with stenosis of the aqueduct of Sylvius (ORPHA:2182, occasional)
- LAMTOR2: Primary immunodeficiency syndrome due to P14/LAMTOR2 deficiency (ORPHA:90023, very frequent); primary immunodeficiency syndrome due to p14 deficiency (OMIM:610798)
- LIMK1: Williams syndrome (ORPHA:904, very frequent)
- LTBP1: cutis laxa, autosomal recessive, type 2E (OMIM:619451, 7/8)
- MAB21L1: Cerebello-oculo-facio-genital syndrome (ORPHA:495875, very frequent)
- MAGEL2: Schaaf-Yang syndrome (OMIM:615547)
- MAN2B1: Alpha-mannosidosis, infantile form (ORPHA:309282, frequent); alpha-mannosidosis (OMIM:248500)
- MAP2K1: cardiofaciocutaneous syndrome 1 (OMIM:115150, 1/1); Cardiofaciocutaneous syndrome (ORPHA:1340, very frequent)
- MAP2K2: cardiofaciocutaneous syndrome 1 (OMIM:115150, 1/1); Cardiofaciocutaneous syndrome (ORPHA:1340, very frequent)
- MAP3K7 (mitogen-activated protein kinase kinase kinase 7): Frontometaphyseal dysplasia (ORPHA:1826, frequent)
- MAPK1: Noonan syndrome 13 (OMIM:619087, 1/7)
- MAU2: Cornelia de Lange syndrome 7 (OMIM:621570, 1/18)
- MBD5: 2q23.1 microdeletion syndrome (ORPHA:228402, frequent)
- MCOLN1: Mucolipidosis type IV (ORPHA:578, occasional)
- MCTP2: Distal deletion 15q syndrome (ORPHA:1596, frequent)
- MED12: blepharophimosis - intellectual disability syndrome, MKB type (OMIM:300895); Blepharophimosis-intellectual disability syndrome, MKB type (ORPHA:293707, frequent)
- MED16: Guillouet-Gordon syndrome (OMIM:621220, 1/1)
- MEN1: Pituitary gigantism (ORPHA:99725, very frequent)
- METTL27: Williams syndrome (ORPHA:904, very frequent)
- MMP14: Winchester syndrome (OMIM:277950, 2/2)
- MMP2: multicentric osteolysis, nodulosis, and arthropathy (OMIM:259600, 5/5)
- MPLKIP: Trichothiodystrophy (ORPHA:33364, occasional)
- MRPS34: combined oxidative phosphorylation deficiency 32 (OMIM:617664, 2/6)
- MYSM1: Congenital progressive bone marrow failure-B-cell immunodeficiency-skeletal dysplasia syndrome (ORPHA:508542, frequent)
- NAA10: Ogden syndrome (ORPHA:276432, occasional); Ogden syndrome (OMIM:300855, 1/8)
- NAGA: Alpha-N-acetylgalactosaminidase deficiency type 2 (ORPHA:79280, frequent); alpha-N-acetylgalactosaminidase deficiency type 2 (OMIM:609242)
- NAGLU (N-acetyl-alpha-glucosaminidase): mucopolysaccharidosis type 3B (OMIM:252920)
- NANS: spondyloepimetaphyseal dysplasia, Genevieve type (OMIM:610442)
- NCF1: Williams syndrome (ORPHA:904, very frequent)
- NEU1: sialidosis type 2 (OMIM:256550); Juvenile sialidosis type 2 (ORPHA:93399, very frequent); Sialidosis type 1 (ORPHA:812, very frequent); 1 more
- NF1: Neurofibromatosis type 1 due to NF1 mutation or intragenic deletion (ORPHA:363700, frequent)
- NKX2-1 (NK2 homeobox 1): Athyreosis (ORPHA:95713, very frequent)
- NKX2-5: Athyreosis (ORPHA:95713, very frequent); Thyroid ectopia (ORPHA:95712, very frequent)
- NMNAT1: spondyloepiphyseal dysplasia, sensorineural hearing loss, impaired intellectual development, and leber congenital amaurosis (OMIM:619260, 1/1)
- NOTCH2: acroosteolysis dominant type (OMIM:102500); Hajdu-Cheney syndrome (ORPHA:955, frequent)
- NOTCH3: autosomal recessive cerebral arteriopathy with subcortical infarcts and leukoencephalopathy 1 (OMIM:621295, 2/16)
- NRCAM: neurodevelopmental disorder with neuromuscular and skeletal abnormalities (OMIM:619833, 1/8)
- NSD1: Sotos syndrome (ORPHA:821, very frequent)
- OTUD5 (OTU deubiquitinase 5): multiple congenital anomalies-neurodevelopmental syndrome, X-linked (OMIM:301056, 1/10)
- P4HTM: HIDEA syndrome (ORPHA:436141, obligate)
- PACS2: developmental and epileptic encephalopathy, 66 (OMIM:618067, 1/14)
- PAX8: Thyroid hypoplasia (ORPHA:95720, very frequent); Athyreosis (ORPHA:95713, very frequent); Thyroid ectopia (ORPHA:95712, very frequent)
- PDE4D: PDE4D haploinsufficiency syndrome (ORPHA:439822, frequent)
- PGAP2: Hyperphosphatasia-intellectual disability syndrome (ORPHA:247262, occasional)
- PGAP3: Hyperphosphatasia-intellectual disability syndrome (ORPHA:247262, occasional)
- PHF6: Borjeson-Forssman-Lehmann syndrome (ORPHA:127, very frequent); Borjeson-Forssman-Lehmann syndrome (OMIM:301900)
- PIGA: NEURODEVELOPMENTAL DISORDER WITH EPILEPSY AND HEMOCHROMATOSIS (OMIM:301072, 1/6); multiple congenital anomalies-hypotonia-seizures syndrome 2 (OMIM:300868, 1/1)
- PIGB: developmental and epileptic encephalopathy, 80 (OMIM:618580, 4/14)
- PIGF: onychodystrophy, osteodystrophy, impaired intellectual development, and seizures syndrome (OMIM:619356, 1/2)
- PIGL (phosphatidylinositol glycan anchor biosynthesis class L): Hyperphosphatasia-intellectual disability syndrome (ORPHA:247262, occasional); CHIME syndrome (OMIM:280000, 1/2)
- PIGN: Fryns syndrome (ORPHA:2059, frequent); multiple congenital anomalies-hypotonia-seizures syndrome 1 (OMIM:614080); Multiple congenital anomalies-hypotonia-seizures syndrome (ORPHA:280633, frequent)
- PIGO: Hyperphosphatasia-intellectual disability syndrome (ORPHA:247262, occasional)
- PIGQ: developmental and epileptic encephalopathy, 77 (OMIM:618548, 1/1)
- PIGS: glycosylphosphatidylinositol biosynthesis defect 18 (OMIM:618143, 9/10)
- PIGV: Hyperphosphatasia-intellectual disability syndrome (ORPHA:247262, occasional)
- PIGW: Hyperphosphatasia-intellectual disability syndrome (ORPHA:247262, occasional); hyperphosphatasia with intellectual disability syndrome 5 (OMIM:616025, 1/1)
- PIGY: Hyperphosphatasia-intellectual disability syndrome (ORPHA:247262, occasional)
- PIK3C2A: oculocerebrodental syndrome (OMIM:618440, 3/3); Oculoskeletodental syndrome (ORPHA:557003, frequent)
- PLAA: neurodevelopmental disorder with progressive microcephaly, spasticity, and brain anomalies (OMIM:617527, 7/7)
- PPP1R21: neurodevelopmental disorder with hypotonia, facial dysmorphism, and brain abnormalities (OMIM:619383, 7/9)
- PPP3CA: developmental and epileptic encephalopathy 91 (OMIM:617711, 1/6)
- PTCH1 (patched 1): Gorlin syndrome (ORPHA:377, occasional); basal cell nevus syndrome 1 (OMIM:109400)
- PTCH2: Gorlin syndrome (ORPHA:377, occasional)
- PUS3: Severe growth deficiency-strabismus-extensive dermal melanocytosis-intellectual disability syndrome (ORPHA:488627, very frequent); severe growth deficiency-strabismus-extensive dermal melanocytosis-intellectual disability syndrome (OMIM:617051, 2/3)
- RAI1 (retinoic acid induced 1): Smith-Magenis syndrome (ORPHA:819, frequent)
- RBMX: intellectual developmental disorder, X-linked, syndromic, Shashi type (OMIM:300238, 7/7); X-linked intellectual disability, Shashi type (ORPHA:85286, very frequent)
- RFC2: Williams syndrome (ORPHA:904, very frequent)
- RIN2: RIN2 syndrome (OMIM:613075, 1/1); RIN2 syndrome (ORPHA:217335, very frequent)
- RNF113A: Trichothiodystrophy (ORPHA:33364, occasional)
- RNU5B-1: neurodevelopmental disorder with seizures and joint laxity (OMIM:621302, 1/1)
- RPS6KA3: Coffin-Lowry syndrome (OMIM:303600); Coffin-Lowry syndrome (ORPHA:192, very frequent)
- SETBP1: Schinzel-Giedion midface retraction syndrome (OMIM:269150); Schinzel-Giedion syndrome (ORPHA:798, very rare)
- SGSH: mucopolysaccharidosis type 3A (OMIM:252900)
- SH3PXD2B: Frank-Ter Haar syndrome (ORPHA:137834, very frequent); Frank-Ter Haar syndrome (OMIM:249420, 1/1)
- SLC17A5: free sialic acid storage disease, infantile form (OMIM:269920)
- SLC26A4: Thyroid hypoplasia (ORPHA:95720, very frequent); Athyreosis (ORPHA:95713, very frequent)
- SLC35A2: SLC35A2-congenital disorder of glycosylation (OMIM:300896, 3/3)
- SLC35C1: leukocyte adhesion deficiency type II (OMIM:266265, 2/2); Leukocyte adhesion deficiency type II (ORPHA:99843, very frequent)
- SLCO2A1: Pachydermoperiostosis (ORPHA:2796, frequent)
- SMARCA4: intellectual disability, autosomal dominant 16 (OMIM:614609); Coffin-Siris syndrome (ORPHA:1465, very frequent)
- SMARCB1: intellectual disability, autosomal dominant 15 (OMIM:614608, 4/4); Coffin-Siris syndrome (ORPHA:1465, very frequent)
- SMARCC2: Coffin-Siris syndrome (ORPHA:1465, very frequent)
- SMARCD1: Coffin-Siris syndrome (ORPHA:1465, very frequent)
- SMARCE1: Coffin-Siris syndrome 5 (OMIM:616938); Coffin-Siris syndrome (ORPHA:1465, very frequent)
- SMPD1: Chronic neurovisceral acid sphingomyelinase deficiency (ORPHA:618891, occasional)
- SNX14: Intellectual disability-coarse face-macrocephaly-cerebellar hypotrophy syndrome (ORPHA:397709, very frequent); autosomal recessive spinocerebellar ataxia 20 (OMIM:616354, 29/29)
- SOST: Craniodiaphyseal dysplasia (ORPHA:1513, very frequent)
- SOX11: Coffin-Siris syndrome (ORPHA:1465, very frequent)
- SOX4: Coffin-Siris syndrome (ORPHA:1465, very frequent)
- SP7: Craniodiaphyseal dysplasia (ORPHA:1513, very frequent)
- SPEN: Radio-Tartaglia syndrome (OMIM:619312, 2/32)
- SPRED2: Noonan syndrome 14 (OMIM:619745, 2/4)
- SPTBN1: developmental delay, impaired speech, and behavioral abnormalities (OMIM:619475, 1/29)
- STAT3 (signal transducer and activator of transcription 3): hyper-IgE recurrent infection syndrome 1, autosomal dominant (OMIM:147060)
- STX1A: Williams syndrome (ORPHA:904, very frequent)
- SUFU: Gorlin syndrome (ORPHA:377, occasional)
- SUMF1: mucosulfatidosis (OMIM:272200); Multiple sulfatase deficiency (ORPHA:585, frequent)
- SVBP (small vasohibin binding protein): neurodevelopmental disorder with ataxia, hypotonia, and microcephaly (OMIM:618569, 3/8)
- TARS1: Trichothiodystrophy (ORPHA:33364, occasional)
- TBC1D24 (TBC1 domain family member 24): DOORS syndrome (OMIM:220500, 14/18); DOORS syndrome (ORPHA:79500, frequent)
- TBC1D2B: neurodevelopmental disorder with seizures and gingival overgrowth (OMIM:619323, 2/4)
- TBC1D7: macrocephaly/megalencephaly syndrome, autosomal recessive (OMIM:248000)
- TBCK: hypotonia, infantile, with psychomotor retardation and characteristic facies 3 (OMIM:616900, 17/34); TBCK-related encephalopathy-severe hypotonia-craniofacial dysmorphism syndrome (ORPHA:488632, frequent)
- TBL2: Williams syndrome (ORPHA:904, very frequent)
- TCF4: Pitt-Hopkins syndrome (OMIM:610954, 4/4); Pitt-Hopkins syndrome (ORPHA:2896, very frequent)
- TFE3 (transcription factor binding to IGHM enhancer 3): intellectual developmental disorder, X-linked, syndromic, with pigmentary mosaicism and coarse facies (OMIM:301066, 6/7)
- THSD1: lymphatic malformation 13 (OMIM:620244, 1/1)
- TMEM147: neurodevelopmental disorder with facial dysmorphism, absent language, and pseudo-pelger-huet anomaly (OMIM:620075, 15/22)
- TMEM270: Williams syndrome (ORPHA:904, very frequent)
- TMEM53 (transmembrane protein 53): craniotubular dysplasia, Ikegawa type (OMIM:619727, 1/5)
- TNPO2 (transportin 2): intellectual developmental disorder with hypotonia, impaired speech, and dysmorphic facies (OMIM:619556)
- TSHR: Thyroid hypoplasia (ORPHA:95720, very frequent); Athyreosis (ORPHA:95713, very frequent)
- UGGT1: Congenital disorder of glycosylation, type IICC (OMIM:621381, 4/4)
- VPS11: VPS11-related autosomal recessive hypomyelinating leukodystrophy (ORPHA:466934)
- VPS33A (VPS33A core subunit of CORVET and HOPS complexes): mucopolysaccharidosis-plus syndrome (OMIM:617303, 19/20); Mucopolysaccharidosis-like syndrome with congenital heart defects and hematopoietic disorders (ORPHA:505248, very frequent)
- VPS37D: Williams syndrome (ORPHA:904, very frequent)
- WAC: DeSanto-Shinawi syndrome due to WAC point mutation (OMIM:616708)
- WDR26: Intellectual disability-seizures-abnormal gait-facial dysmorphism syndrome (ORPHA:513456, frequent); Skraban-Deardorff syndrome (OMIM:617616, 12/15)
- WDR81: cerebellar ataxia, impaired intellectual development, and dysequilibrium syndrome 2 (OMIM:610185)
- XYLT1: Desbuquois dysplasia 2 (OMIM:615777, 2/7)
- YWHAZ: Popov-Chang syndrome (OMIM:618428, 1/1)
- ZFX: intellectual developmental disorder, X-linked, syndromic 37 (OMIM:301118, 1/18)
- ZNF148: global developmental delay, absent or hypoplastic corpus callosum, and dysmorphic facies (OMIM:617260, 1/4)
- ZNF699 (zinc finger protein 699): DEGCAGS syndrome (OMIM:619488, 3/13)
- ZSWIM6: neurodevelopmental disorder with movement abnormalities, abnormal gait, and autistic features (OMIM:617865, 2/3)

Genes in whose patients this phenotype was looked for and not seen (5):
- GNPTG (N-acetylglucosamine-1-phosphate transferase subunit gamma): GNPTG-mucolipidosis (OMIM:252605, 0/3)
- GLB1 : GM1 gangliosidosis type 3 (OMIM:230650, 0/3)
- KRAS : Noonan syndrome 3 (OMIM:609942, 0/7)
- RAB33B (RAB33B, member RAS oncogene family): Smith-McCort dysplasia 2 (OMIM:615222, 0/4)
- FUCA1 : fucosidosis (OMIM:230000, 0/1)

Further genes annotated to more specific terms (1):
- FHL1 (four and a half LIM domains 1)

Identifier: HP:0000280
Synonyms: Coarse face; Coarse facial appearance; Coarse facies
Parent terms: is a Abnormal facial shape
Child terms with annotated genes: Pugilistic facies (2)
